BL2492 (PARP10)
Homo sapiens, Harmonizome dataset NURSA Protein Complexes

Set type: protein complex
Association: protein-protein complex associations by identification of protein in complex recovered using IP-MS
Measurement: protein complex by immuno-precipitation followed by mass spectrometry

Genes (123):
ACTG1 ACTG2 ACTL6A ALYREF ARID1A ARID1B BCAS2 BCL7C BTAF1 C4B CD55 CDC5L CSTA DCAKD DCD DCTPP1 DDX17 DDX5 DNM2 DNM3 DPF2 DSG1 DSP EEF1A1 EEF1A2
EIF3C EMG1 EXOSC2 EXOSC5 FGA FLNA FNDC11 FREM1 GIMAP7 GTF2I GTF3C1 GTF3C2 GTF3C3 GTF3C4 GTF3C5 HCFC1 HDAC5 HNRNPK HNRNPU HRNR HSP90AA1 HSP90AB1 HSPA1B HSPA1L HSPA2
HSPA5 HSPA6 HSPA8 IQGAP1 KCTD3 KIF1A LMNA LOC649238 MAD1L1 MKI67 MTREX MYH9 NCOA5 NEXN NPM1 NUCLEOLIN NUMA1 PARP10 PAWR PBRM1 PCBP1 POLDIP3 POLR1C PRPF19 PTBP1
RACGAP1 RBM39 RIF1 RPL10A RPL13 RPL7 RPS3 RPS8 RUVBL1 RUVBL2 SCYL2 SEC24A SEPTIN2 SLC7A2 SMARCA2 SMARCA4 SMARCB1 SMARCC1 SMARCC2 SMARCD1 SMARCD2 SMARCE1 SPACA7 SREBF2 TARBP1
TARDBP THBS1 TMPO TOP2A TOP2B TRIP13 TUBA1C TUBA3E TUBA4A TUBB TUBB2A TUBB4B TUBB6 TUBB7P UBA52 UBQLN1 UBQLN4 VCL VIM VPS33B WDR19 XRCC6 ZNF318
